# Chromosome 1

Organism: Rattus norvegicus
Source: miEAA, miRBase Chromosomes precursor

microRNAs (57):
rno-let-7e rno-mir-101b rno-mir-107 rno-mir-125a rno-mir-139 rno-mir-146b rno-mir-150 rno-mir-1839 rno-mir-192 rno-mir-194-2 rno-mir-202 rno-mir-204 rno-mir-210 rno-mir-211 rno-mir-290 rno-mir-291a rno-mir-291b rno-mir-292 rno-mir-293 rno-mir-294 rno-mir-295-1 rno-mir-295-2 rno-mir-29b-2 rno-mir-29c-1 rno-mir-3085
rno-mir-3099 rno-mir-3102 rno-mir-326 rno-mir-330 rno-mir-343 rno-mir-344a-1 rno-mir-344a-2 rno-mir-344b-1 rno-mir-344b-2 rno-mir-344b-3 rno-mir-344g rno-mir-344i rno-mir-3556b-1 rno-mir-3569 rno-mir-3572 rno-mir-3574 rno-mir-3584-1 rno-mir-3584-2 rno-mir-3596c rno-mir-483 rno-mir-6315 rno-mir-6316 rno-mir-6317-1 rno-mir-6317-2 rno-mir-675
rno-mir-708 rno-mir-762 rno-mir-7a-2 rno-mir-935 rno-mir-99b rno-mir-9a-3 rno-mir-9b-3
